Organism: Homo sapiens
Source: DisGeNET, all sources
Class: Sign or Symptom

Score below 0.1, mostly text-mined (9):
- MEFV (MEFV innate immunity regulator, pyrin)
- IL12RB1 (interleukin 12 receptor subunit beta 1)
- CXCL10 (C-X-C motif chemokine ligand 10)
- CXCL9 (C-X-C motif chemokine ligand 9)
- MYD88 (MYD88 innate immune signal transduction adaptor)
- ABCB1 (ATP binding cassette subfamily B member 1)
- CCL19 (C-C motif chemokine ligand 19)
- TNFRSF1A (TNF receptor superfamily member 1A)
- ALPK1 (alpha kinase 1)

Disease: Adenitis
UMLS: C0001416
